Organism: Homo sapiens
Source: Enrichr library Rare Diseases AutoRIF Gene Lists
Set type: genes associated with a disease
Resource: https://amp.pharm.mssm.edu/geneshot/

Genes (100):
C5 MPO MVD BCR POLE BAD MSC FUS COIL GARS1 MSN PHOX2A REN TTPA UBC BDNF OSCAR NF2 GAN NPS C7 MAL RAN GSC BANP
GFAP CCS AGA GDNF CFP MKI67 C2 LSS CIC PKD2 TEC PLXND1 RIOX2 BORA MIP PALM CHAT SRI CPM ABO CNP EBP NGDN ACE VEGFA
ABR IL6 POMC KIT TUBB3 MCC REV3L MAK MOS GCA NUMB PRL OMD CAST ADM STAR TUBB2B F2 INHA C6 NOTO ADA ARC AIDA CRP
NUCLEOLIN HBA1 TRH KY HP CHN1 AFP LAT PRKN MAG CD4 KIF21A NSF MAFB APC NGF MPG MARS1 CD99 C3 MMUT PML SALL4 DAP KIN

Gene list: Sixth nerve palsy
